Organism: Homo sapiens
Source: Enrichr library GO Biological Process 2026
Set type: genes annotated to a Gene Ontology biological process
Resource: http://www.geneontology.org/

Genes (9):
- APELA (apelin receptor early endogenous ligand)
- BMP10 (bone morphogenetic protein 10)
- HAND2 (heart and neural crest derivatives expressed 2)
- MEF2D (myocyte enhancer factor 2D)
- MYH6 (myosin heavy chain 6)
- MYH7 (myosin heavy chain 7)
- NKX2-5 (NK2 homeobox 5)
- SCUBE1 (signal peptide, CUB domain and EGF like domain containing 1)
- TCAP (titin-cap)

Set: Adult Heart Development (GO:0007512)
